# spironolactone pharmacodynamics pathway

Organism: Homo sapiens
Source: Rat Genome Database Pathway Ontology annotations
Evidence codes: EXP inferred from experiment

The pathway of spironolactone-target interaction and of the biochemical or physiological responses to drug. The drug inhibits the effects of aldosterone by competing with its receptor. Genetic variations can cause differences in the response of the organism to the drug.

Genes annotated directly: EXP from SMPDB (34):
ATP1A4, ATP1B2, SLC3A2, ATP1B4, SLC12A6, SCNN1A, CLCNKA, SLC7A9, SLC12A3, ATP1A3, SCNN1D, ATP1A1, SLC7A8, AQP2, SLC22A2, SLC7A5, ATP1B1, ATP1A2, SLC6A20, SLC12A1, SLC38A4, AQP1, SLC7A7, SLC1A1, SCNN1B,
AQP3, SLC7A6, SLC3A1, SLC14A2, SCNN1G, NR3C2, SLC22A6, ATP1B3, FXYD2

Identifier: PW:0001824
Parent terms: is a spironolactone drug pathway
